# GFPT2

Organism: Homo sapiens
Source: Harmonizome dataset Pathway Commons Protein-Protein Interactions
Set type: interacting protein
Association: protein-protein associations from low-throughput or high-throughput protein-protein interaction data
Measurement: association by data aggregation

glutamine-fructose-6-phosphate transaminase 2.  (NCBI Entrez Gene Database, 9945)

Genes (357):
AARS1, ABCD1, ACLY, ACOT8, ACTG1, ACTG2, ACTN1, ACTN2, ACTN3, ACTN4, ADK, AFG3L2, AGPAT5, AHCY, AIMP1, ALAD, ALDH18A1, ALDH1L2, ALDH2, AP1B1, AP2B1, AP3B1, APEH, ARHGAP4, ARHGEF2,
ARHGEF7, ATAD1, ATAD3A, ATAD3C, ATG7, ATL3, ATP1A1, ATP1A2, ATP1A3, ATP1A4, ATP2A1, ATP2A2, ATP2A3, ATP2B1, ATP2B2, ATP2B3, ATP2B4, ATP4A, ATP5F1B, ATP6V1A, ATP6V1B2, ATP6V1H, ATXN10, BABAM2, BAG6,
BUB3, BZW2, CAMK2D, CAND1, CANX, CAP1, CAPN2, CAPZA1, CARD9, CARS1, CAT, CCT2, CCT3, CCT5, CCT6A, CCT7, CCT8, CDC37, CHI3L1, CKAP4, CLGN, CLTC, CNOT10, CNOT11, CNOT3,
COLGALT1, COPA, COPB1, COPB2, COPE, COPG1, COPG2, CORO7, CPSF6, CPT1A, CSDE1, CSE1L, CSTF3, CTPS1, CTPS2, CUL3, CUL4A, CUL4B, CYFIP1, CYFIP2, CYRIA, CYRIB, DARS1, DCP2, DCTN2,
DDB1, DDOST, DHCR24, DHCR7, DHX15, DHX9, DLST, DNAJA1, DNAJA2, DNAJC9, DNM1, DNM1L, DNM2, DNM3, DOCK8, DPYSL2, DYNC1I2, DYNC1LI2, EEF1D, EEF1G, EEF2, EFTUD2, EIF3B, EIF3D, EIF3F,
EIF3H, EIF4A1, EIF4A2, EIF4G1, EIF4G3, ELMO2, ERGIC3, ERLIN1, ERLIN2, ESYT1, ESYT2, EXOC5, FAF2, FAR1, FASN, FDFT1, FKBP8, GALK1, GARS1, GART, GFPT1, GMPS, GNA12, GNA13, GNAI2,
GNAI3, GNAL, GNAO1, GNAS, GNAT3, GRK2, GRK3, HADHA, HADHB, HARS1, HAT1, HEATR3, HNRNPD, HNRNPH1, HNRNPM, HNRNPR, HSP90AA1, HSP90AA2P, HSP90AA4P, HSP90AB1, HSP90AB2P, HSP90AB4P, HSP90B1, HSPA9, HSPD1,
IARS1, IDH1, IDH2, IKBIP, IKBKB, IKBKG, ILKAP, IMMT, IMPDH2, IPO5, IPO7, IPO8, IPO9, ITGB2, KARS1, KCTD12, KHSRP, KIF5A, KIF5B, KIF5C, KLC1, KPNB1, KTN1, LANCL1, LARS1,
LCP1, LMAN2, LPCAT1, LPCAT2, LRPPRC, LRRC8C, M6PR, MAPK1, MARS1, MCM2, MCM4, MCM6, MOGS, MSH2, MTA2, MYH9, MYO1E, MYO1F, NCAPG, NCKAP1L, NCSTN, NDUFS1, NEK9, NIBAN1, NOMO1,
NONO, NRDC, NSF, NUCLEOLIN, OGDH, OGDHL, OLA1, OPLAH, OTULINL, PABPC1, PABPC3, PABPC4, PAICS, PCBP1, PCBP2, PDCD6IP, PDHA1, PDHB, PDIA6, PFKL, PFKP, PHGDH, PLAA, PLIN3, PLOD1,
PLS1, PLS3, POLD1, POT1, PPA2, PPP1CA, PPP1CB, PPP1CC, PPP2CB, PPP2R2A, PPT1, PRKACA, PRKACB, PRKAG1, PRKCD, PRKDC, PRMT1, PRMT5, PRR4, PSMC3, PSMC4, PSMC5, PSMC6, PSMD1, PSMD11,
PSMD12, PSMD13, PSMD14, PSMD2, PSMD3, PSMD6, PSMD7, PTK2B, QARS, RARS1, RBBP4, RNH1, RNPEP, RPLP0, RPS6KA1, RPS6KA2, RPS6KA3, RRM1, SART3, SCAMP3, SCCPDH, SCFD2, SCYL1, SDHA, SEC23B,
SEC63, SERPINB8, SERPINH1, SF3A1, SFXN3, SH3BP1, SLC1A5, SLC25A12, SLC25A13, SLC25A24, SLC3A2, SLC7A5, SMARCB1, SQOR, SRPRA, STAT3, STXBP2, SUN2, SURF4, SYNCRIP, TARS1, TECR, TIMM50, TMPO, TNPO1,
TNPO2, TPP1, TRAP1, TRIM28, TRIP13, TUBAL3, TUBB1, TUBB3, TUBB4A, TUBB8, TUFM, UBA1, UBA7, UBC, UBE3C, UQCRC2, USP15, VARS1, VCP, VDAC2, VPS35, WASHC5, WDR77, XPO1, XPO4,
XPO7, XPOT, XRCC4, XRCC5, XRCC6, ZMPSTE24, ZWILCH

Link: http://www.ncbi.nlm.nih.gov/gene/9945
